Organism: Homo sapiens
Source: Harmonizome dataset TargetScan Predicted Conserved microRNA Targets
Set type: microRNA
Association: target gene-microRNA associations predicted using conserved miRNA seed sequences
Measurement: association by computational motif search

Genes (323):
TMEM185B, CSMD3, SLC25A12, UPF1, LEF1, HPSE, CDC14A, ANXA4, MTSS2, GNG12, DSEL, LAMP5, ZC3H12B, SMC1A, DPH6, CLINT1, NRG3, E2F7, GPR158, PIMREG, MOSPD1, PPARGC1B, HOXA11, LEPROTL1, ZBTB5,
KRAS, SSBP2, SLC31A2, SLC6A9, CTNNA3, TMEM139, GLDN, TNPO1, CAPN5, ZCCHC3, TXLNG, UBTD2, LIF, GNS, CUL3, DLGAP1, TTC31, LGALSL, SGTB, E2F6, SDC2, FAM149B1, RELCH, ZNF202, SLC30A7,
SHCBP1, WIPF1, ENTPD7, NDC1, UBE2Q1, KIAA0232, BICDL1, ZDHHC20, UBE2D1, ZEB2, MN1, REPS1, CTTNBP2NL, UBE2L3, ARIH1, MEF2A, PIANP, GGA3, RYBP, CAMK2A, BNIP2, ELOVL5, BIK, UBFD1, STX7,
ST8SIA3, SKP1, PDE5A, CHIC1, ZNRF3, TNFAIP8, CD28, PHGDH, EFHD2, ASXL1, RAB6A, NAA20, SULF1, HAS2, PCDH17, EPS15, ZFAND3, ITPK1, ZNF292, AK2, RXRA, SCN1A, RRM2, SLC25A30, PAFAH2,
ELAPOR2, GRK3, CRK, PLEKHG3, MBD6, UBE2D3, MDGA2, ATG14, BRD4, UBR5, CD151, SCN2A, SCN3A, SORL1, ATP2B3, DESI2, CCNT2, ARL8B, RRAS, MYPN, KALRN, FOXP2, NOS1, RAB3GAP2, SH3GL2,
SMYD5, AK3, HELZ, DUSP8, FAM76A, RAB18, ZBTB9, PIN1, C2orf69, PCDH18, MTPN, GABRA2, APC, FAM199X, LIN52, ABCB5, PPIG, UBAP1, PAFAH1B2, SLC60A1, MACROD2, SHTN1, GATAD2B, CBFA2T3, RAB14,
BLTP3A, FBXW11, UBE4B, IKBKB, EBF3, NDST1, ADAMTS6, PPP6R3, AP2B1, SLC26A9, PTEN, MYL9, OPRL1, TSPYL1, SIRT7, CAB39, GRIK2, ESRRG, SP7, DCUN1D4, NPTN, RCHY1, USP46, GRM4, QKI,
RIPK1, LIN28A, TNS2, ADAMTS5, GLUL, PATL1, CDK5R1, ACVR2A, ELAPOR1, MYO1C, LIMD1, ZYX, AEBP2, MTSS1, NUP43, CTDSPL, ZGPAT, SAR1B, ELL2, SUPT16H, CHMP4B, C1GALT1, HECW2, B4GALT3, DIPK2B,
RAD23B, ABL2, CLOCK, ATXN7, CHD9, AHCTF1, NFIB, GGT6, STXBP5L, TBL1XR1, NACC2, RAPGEF2, KCNC4, ZNF609, DNAJC18, STC2, PODXL, ATP6V1C2, EZH1, NHSL3, HIP1, SLC25A25, CPEB2, LUC7L3, MSL1,
SCAMP3, EPB41L1, CLSTN1, TNKS, GON4L, ITPKB, GRSF1, CSNK1G1, RTN3, HIF1AN, RNGTT, SIN3A, SCNN1A, ITGB3, DGKI, PRRC2B, NCKAP5L, GPAT4, TRA2B, HMGXB3, FAM120C, ANK3, AIP, XIAP, PAN3,
BAHD1, GATC, JAM3, CHD7, AGFG1, ELAVL2, ALPK3, SMAD4, PHC3, HNRNPU, SUV39H1, RUNX1T1, SRSF1, MAP4, SCML4, AREL1, NEDD4L, TREML2, MSI1, GRAMD1A, RPS6KA3, OTULINL, ZNF148, BCAP29, PEA15,
SUFU, DCP1A, GDF11, CDR2L, EPM2AIP1, CDH24, CRKL, RORA, POPDC1, DCX, NFAT5, MCFD2, AGGF1, MAP3K2, AAK1, TTC9, FBXO33, MAP1B, CLMN, SLC38A12, TBC1D5, IGF1R, TACR1, PLEKHA8, ZBTB44,
IGSF9B, PLEKHM3, APBB2, CNOT6, CDKN2B, BCL2L2, ZDHHC22, PHIP, GIGYF2, SYNRG, PSKH1, IL6ST, SCN2B, DNAL1, ZDHHC9, SESTD1, ZBTB34, XPO4, KSR2, MAPK1, CUX1, HEMK1, FMNL3

Gene set: hsa-miR-4519
Link: http://www.targetscan.org/cgi-bin/targetscan/vert_70/targetscan.cgi?mirg=hsa-miR-4519
